# hypophosphatemic nephrolithiasis/osteoporosis 2

Organism: Homo sapiens
Source: Rat Genome Database disease ontology annotations
Evidence codes: IAGP association of genotype and phenotype

A hypophosphatemic nephrolithiasis/osteoporosis that has material basis in heterozygous mutation in the SLC9A3R1 gene on chromosome 17q25.1.

Genes annotated directly (1):
- NHERF1 (NHERF family PDZ scaffold protein 1): IAGP from OMIM; IAGP from ClinVar PMID:18784102; IAGP from ClinVar PMID:25741868; 1 more

Identifier: DOID:0080078
Synonyms: NHERF1-RELATED CONDITION; NPHLOP2
Parent terms: is a autosomal dominant disease; is a hypophosphatemic nephrolithiasis/osteoporosis; is a renal tubular transport disease
